Organism: Homo sapiens
Source: Enrichr library Virus-Host PPI P-HIPSTer 2020
Set type: human proteins that interact, or are predicted to interact, with a virus or viral protein
Resource: http://phipster.org/

Genes (103):
CSNK2A1, EZR, H2AZ1, MTSS2, PSTPIP1, H2AC25, H2BW1, H2AC20, ADRB2, H2AC1, STAT1, YWHAG, SNX2, EIF4G1, EP300, H2AC12, BIN3, BIN1, STX7, SRC, HSPA5, CALM1, DST, H2AC6, AMPH,
H2AC7, H2AC14, TNNI1, H2AJ, CACNA1F, STAT3, DSP, YWHAH, SUMO2, HSPA8, BARHL1, YWHAQ, BAG1, H2AC11, BRD4, MSN, ARFIP2, PLS3, PSME1, GSTM5, PSME2, ESR1, PSMD1, YWHAZ, TLN1,
SFN, VARS1, YWHAE, FTH1P19, BRCA1, ARRB2, OR10J5, CTNNB1, DNM1, TSNARE1, STX1B, BAG3, HLX, SDHB, H2AX, ATM, MARVELD2, H2AZ2, H2AC21, HSPA4, TNNI3, UBD, APP, PSME3, YWHAB,
RGS9BP, SNX4, RPS6KC1, ING4, NOSTRIN, SH3GL1, STX19, H2AC4, BAIAP2L1, UBC, GMIP, ING5, TP53, FN1, H2AC18, CDCA8, SNX6, CUL1, ING3, RAD23B, SMAD3, PXN, RPS6KL1, OPHN1, SPTA1,
NPM1, TRIM28, GRB2

Gene set: Rotavirus A NSP3 (gene: NSP3)
